# SEC26

Organism: Saccharomyces cerevisiae
Source: YeastEnrichr library PPI Hubs BioGRID 2018
Set type: interaction partners of the named gene

Genes (78):
- ACB1 (long-chain fatty acid transporter ACB1)
- ARF1 (Arf family GTPase ARF1)
- ASC1 (40S ribosomal protein RACK1 ASC1)
- ATG1 (serine/threonine protein kinase ATG1)
- ATG13 (serine/threonine protein kinase regulatory subunit ATG13)
- ATG14 (Atg14p)
- ATG18 (phosphoinositide binding protein ATG18)
- ATG8 (ubiquitin-like protein ATG8)
- AUR1 (inositol phosphorylceramide synthase)
- BFR1 (Bfr1p)
- BRE5 (Bre5p)
- CDH1 (Cdh1p)
- COP1 (coatomer subunit alpha)
- CSE4 (centromeric DNA-binding histone H3-like protein CSE4)
- DBP8 (ATP-dependent RNA helicase DBP8)
- DHH1 (DExD/H-box ATP-dependent RNA helicase DHH1)
- DRS2 (aminophospholipid-translocating P4-type ATPase DRS2)
- ECM29 (Ecm29p)
- ERV25 (Erv25p)
- ERV41 (Erv41p)
- ESA1 (NuA4 histone acetyltransferase complex catalytic subunit ESA1)
- ESP1 (separase)
- FCF2 (Fcf2p)
- FMP23 (Fmp23p)
- GCN5 (histone acetyltransferase GCN5)
- GLO3 (ADP-ribosylation factor GTPase-activating protein)
- HMT1 (protein-arginine omega-N methyltransferase HMT1)
- HSP104 (chaperone ATPase HSP104)
- ILS1 (isoleucine--tRNA ligase ILS1)
- ISW1 (chromatin-remodeling ATPase ISW1)
- LSM4 (U6 snRNA complex subunit LSM4)
- LSP1 (lipid-binding protein LSP1)
- MCA1 (Ca(2+)-dependent cysteine protease MCA1)
- MCM3 (MCM DNA helicase complex subunit MCM3)
- MMS22 (Mms22p)
- MOB1 (Mob1p)
- MRPL10 (mitochondrial 54S ribosomal protein uL15m MRPL10)
- MST27 (DUP240 family protein MST27)
- NAB2 (mRNA-binding protein NAB2)
- PIP2 (oleate-activated transcription factor PIP2)
- PMP1 (proteolipid ATPase)
- PSA1 (mannose-1-phosphate guanylyltransferase)
- PTC7 (type 2C protein phosphatase PTC7)
- RBD2 (putative rhomboid protease RBD2)
- RET2 (coatomer subunit delta)
- RET3 (coatomer subunit zeta)
- RPN1 (proteasome regulatory particle base subunit RPN1)
- RPN10 (proteasome regulatory particle base subunit RPN10)
- RPN11 (proteasome regulatory particle lid subunit RPN11)
- RPT1 (proteasome regulatory particle base subunit RPT1)
- RRT6 (Rrt6p)
- RSP5 (NEDD4 family E3 ubiquitin-protein ligase)
- RVB1 (RuvB family ATP-dependent DNA helicase pontin)
- RVB2 (RuvB family ATP-dependent DNA helicase reptin)
- SBP1 (Sbp1p)
- SEC21 (coatomer subunit gamma)
- SEC22 (SNAP receptor SEC22)
- SEC24 (COPII subunit SEC24)
- SEC27 (coatomer subunit beta')
- SEC28 (coatomer subunit epsilon)
- SEC7 (Arf family guanine nucleotide exchange factor SEC7)
- SLA1 (cytoskeletal protein-binding protein SLA1)
- SMI1 (Smi1p)
- SNA3 (Sna3p)
- SPB4 (ATP-dependent RNA helicase SPB4)
- SPT7 (SAGA histone acetyltransferase complex subunit SPT7)
- SRO9 (Sro9p)
- SSA1 (Hsp70 family ATPase SSA1)
- SSB2 (Hsp70 family ATPase SSB2)
- SUP35 (translation termination factor GTPase eRF3)
- SUR1 (mannosylinositol phosphorylceramide synthase catalytic subunit SUR1)
- TAF5 (chromatin modification protein)
- TOS1 (Tos1p)
- TVP15 (Tvp15p)
- UBC
- UBP3 (mRNA-binding ubiquitin-specific protease UBP3)
- VAM6 (Vam6p)
- VPS74 (Vps74p)
